# B cell deficiency

Organism: Caenorhabditis elegans
Source: Alliance of Genome Resources disease annotations
Evidence codes: IEA electronic annotation

A primary immunnodeficiency disease that is caused by a lack of infection-fighting antibody producing B cells (immunoglobulins) or B cells that are not functioning properly.

Associated genes (2):
- top-2 (DNA topoisomerase 2 top-2): implicated via orthology, IEA based on TOP2 (Sce), TOP2B (Hsa)
- cin-4 (DNA topoisomerase-like protein cin-4): implicated via orthology, IEA based on TOP2 (Sce), TOP2B (Hsa)

Further genes annotated to more specific terms (22):
- aap-1 (SH2 domain-containing protein)
- tsp-9 (Tetraspanin)
- lev-9 (Protein lev-9)
- hlh-2 (Helix-loop-helix protein hlh-2)
- T14G8.3 (Hypoxia up-regulated protein 1)
- sec-61.A (Translocon Sec61/SecY plug domain-containing protein)
- ung-1 (Uracil-DNA glycosylase)
- ifbp-1 (Interferon regulatory factor 2-binding protein 1 & 2 zinc finger domain-containing protein;Interferon regulatory factor 2-binding protein 1/2-like C3HC4 zinc finger domain-containing protein)
- ztf-16 (Zinc finger protein ztf-16)
- sel-1 (S5 DRBM domain-containing protein)
- zipt-7.1 (Zinc transporter zipt-7.1)
- rhgf-1 (Guanine nucleotide exchange factor)
- F46H5.4 (C2 DOCK-type domain-containing protein)
- tsp-6 (Tetraspanin)
- mvk-1 (GHMP kinase C-terminal domain-containing protein)
- adah-1 (adenosine deaminase)
- zipt-7.2 (Zinc transporter zipt-7.2)
- sel-2 (Putative neurobeachin homolog)
- tpa-1 (Protein kinase C-like 1)
- T24H7.2 (Hypoxia up-regulated protein 1)
- sta-1 (Signal transducer and activator of transcription 1)
- cdap-2 (SH3 domain-containing protein)

Identifier: DOID:2115
Synonyms: B cell (antibody) deficiencies; immunoglobulin heavy chain deficiency; immunoglobulin heavy chain deletion
Parent terms: is a primary immunodeficiency disease
Child terms with annotated genes: immunodeficiency 62 (1); immunodeficiency 61 (1); agammaglobulinemia (17); hyperimmunoglobulin syndrome (4); selective immunoglobulin deficiency disease (4)
